Organism: Mus musculus
Source: miEAA, GO Annotations indirect mature

microRNAs (8):
mmu-miR-344e-3p, mmu-miR-344d-3p, mmu-miR-26a-5p, mmu-miR-20a-5p, mmu-miR-590-3p, mmu-miR-410-3p, mmu-miR-132-3p, mmu-miR-17-5p

microRNA set: peptidyl-lysine propionylation (GO:0061921)
